Curated gene-disease associations, Comparative Toxicogenomics Database
Organism: Homo sapiens

Uveomeningoencephalitic Syndrome: IFNA2 (PMID 14633182, 15951019, 20172621, 20177954)
VACTERL Association With Hydrocephalus: PTEN (PMID 11748304); ZIC3 (OMIM 314390)
VATER association: HOXD13 (PMID 19006232); PCSK5 (PMID 18519639)
VENTRICULAR TACHYCARDIA, CATECHOLAMINERGIC POLYMORPHIC, 1, WITH OR WITHOUT ATRIAL DYSFUNCTION AND/OR DILATED CARDIOMYOPATHY: CASQ2 (OMIM 604772); RYR2 (OMIM 604772); TRDN (OMIM 604772)
VENTRICULAR TACHYCARDIA, FAMILIAL: GNAI2 (OMIM 192605)
VERHEIJ SYNDROME: PUF60 (OMIM 615583)
VERTICAL TALUS, CONGENITAL: HOXD10 (OMIM 192950)
VISCERAL MYOPATHY 1: ACTG2 (OMIM 155310)
VITAMIN B12 PLASMA LEVEL QUANTITATIVE TRAIT LOCUS 1: FUT2 (OMIM 612542)
VITAMIN K-DEPENDENT CLOTTING FACTORS, COMBINED DEFICIENCY OF, 2: VKORC1 (PMID 14765194)
VITILIGO-ASSOCIATED MULTIPLE AUTOIMMUNE DISEASE SUSCEPTIBILITY 1: NLRP1 (OMIM 606579)
VITREORETINOPATHY, NEOVASCULAR INFLAMMATORY: CAPN5 (OMIM 193235)
VLCAD deficiency: ACADVL (PMID 20060901)
VULTO-VAN SILFHOUT-DE VRIES SYNDROME: DEAF1 (OMIM 615828)
Vacuolar Neuromyopathy: PLIN4 (OMIM 601846)
Vaginal Neoplasms: IFNA1 (PMID 15577323); IL2 (PMID 15577323)
Van Maldergem Wetzburger Verloes syndrome: DCHS1 (PMID 24056717); FAT4 (PMID 24056717)
Van der Woude syndrome: IRF6 (PMID 16211254, 16998136, 18813858)
Van der Woude syndrome 2: GRHL3 (OMIM 606713)
Vascular Calcification: CTNNB1 (PMID 23223575); MGP (PMID 21705322)
Vascular Malformation, Primary Intraosseous: ELMO2 (OMIM 606893)
Vascular Malformations: YES1 (PMID 24478334)
Vasculopathy, Retinal, With Cerebral Leukodystrophy: TREX1 (PMID 17660820)
Venous Malformations, Multiple Cutaneous and Mucosal: TEK (PMID 19079259)
Ventricular Dysfunction, Right: NPPB (PMID 16014188, 19650993)
Ventricular Outflow Obstruction: INS (PMID 8660453)
Ventricular Premature Complexes: NOS3 (PMID 11761419)
Vesico-Ureteral Reflux: SOX17 (OMIM 613674); TNXB (OMIM 615963)
Vesicoureteral Reflux 2: ROBO2 (OMIM 610878)
Vesicular Stomatitis: EHMT2 (PMID 26418342)
Vipoma: IFNA1 (PMID 17961653); SST (PMID 2868874); MEN1 (PMID 17961653)
Viremia: IFNA2 (PMID 11132533)
Visceral Myopathy, Familial: ACTG2 (PMID 22960657)
Visceral myopathy familial external ophthalmoplegia: RRM2B (PMID 19667227); TYMP (PMID 16972839, 22977166)
Vitamin B 12 Deficiency: ABCD4 (PMID 22922874)
Vitamin D Deficiency: LRP2 (PMID 10052453); VDR (PMID 9525346)
Vitamin D Hydroxylation-Deficient Rickets, Type 1A: CYP27B1 (OMIM 264700)
Vitamin D Hydroxylation-Deficient Rickets, Type 1B: CYP2R1 (OMIM 600081)
Vitamin D-Dependent Rickets, Type 2A: VDR (OMIM 277440)
Vitamin E Deficiency: TTPA (PMID 11095717)
